ZNF428 (zinc finger protein 428)
Homo sapiens, ChEA3 tissue library, other lower GI

Content: genes co-expressed with the factor in samples of this tissue

Co-expressed genes (300):
WBP1, MRPS24, RNASEH2C, SF3A2, RPL18, NOSIP, CUTA, BBLN, MLST8, BAD, PPDPF, DNAJC4, RAB24, C12orf57, SEZ6L2, NBDY, BTF3, LDOC1, UBXN1, SURF2, TIMM13, BCKDHA, MRPL23, ISOC2, MRPL58,
SIVA1, NME2, DRAP1, SLC25A6, AC012314.1, AC012314.2, AC012314.3, AC012314.4, AC012314.5, AC012314.6, NDUFA11, AP2S1, WDR83OS, RPS17, COPS9, SF3B4, G6PC3, PRAF2, RPS15, TMED1, RPS5, NDUFS3, RTL8A, RNASEK, SCAND1,
ERCC1, DNAJC30, NDUFB10, XRCC1, PIN1, FLYWCH2, ARL2, PEMT, MRPL34, BANF1, LAGE3, RPS23, PQBP1, NELFE, DCTN3, MRPL4, UQCC2, TXN2, NDUFB11, NPM3, APRT, PRDX2, UQCRH, RABAC1, TMEM9,
NDUFB7, NTHL1, NME3, CCDC124, DNPH1, MRPL38, KDELR1, NDUFAF3, TOMM7, MRPS18B, FAM32A, NUBP2, IDH3G, YIF1A, NDUFA12, GPR137, BEX3, GPS1, DGCR6L, THAP7, MDK, RFXANK, NHP2, PARK7, SDR39U1,
TECR, MRPL12, MAD2L2, HCFC1R1, SELENOH, TADA3, JAGN1, SGTA, EXOSC4, PHPT1, ESS2, NAXE, APOBEC3C, RPL29, RPS15A, COX8A, PSMD8, CLPP, SNRPD3, RBM42, ZNF593, ATP5PO, SNAPC2, RPS28, LSM2,
EMC6, SWI5, NAA38, POP5, RPS27A, DPM2, MRPL55, SNHG32, DNAJC19, ARF5, CHID1, NUDT16L1, OTUB1, THAP8, NUDT1, COX6C, RPL18A, PPIH, LAMTOR1, USE1, FDX2, EIF3G, RPL26L1, RPLP1, RPP21,
MRPL51, FAU, NDUFB2, TMEM175, POLR2E, SNX17, UXT, RP11-196G11.1, SSU72, LSM7, CD320, SGF29, MRPL37, PYCARD, CLTA, NDUFS6, GALK1, PDRG1, NDUFS8, RPL19, SNRPD2, NKIRAS2, PNKD, NDUFA13, NDUFB8,
PFDN5, HSD17B10, RPL36, MZT2B, RPS12, NTMT1, ADRM1, ATOX1, MRPL53, GET3, STOML2, SERF1B, MRPS11, ANAPC11, CKLF, ALKBH7, PMS2P4, NDUFS7, PSMB7, TMEM256, SPCS1, MEA1, UBL7, SNRPA, CSNK2B,
SUPT4H1, DMAC1, HSPB1, POP7, SELENOW, MRPL2, NABP2, PSMB5, VPS28, NDUFA2, ELP6, C8orf33, MRPS6, RPUSD3, LAMTOR4, SPSB3, RNF167, MRPL57, CUEDC2, ROMO1, ALKBH4, MRPL28, POLR2L, REX1BD, BCL2L12,
RHOG, PTRHD1, MRPS21, LMF1, FIS1, MYG1, ERGIC3, SSR4, GPANK1, RPS21, TSSC4, PLTP, UBA52, C1QTNF4, RAMP1, MVB12A, ZMAT5, ITPA, NMRAL1, UQCC3, PSMD9, ELOB, MYL6B, CCS, MAP1S,
TRAPPC1, DPM3, SNRPB, RPS20, DYNLL1, TOMM6, ECSIT, CIAO2B, COPS6, RPP25L, MRPL43, CREB3, HIGD2A, POLR2G, TCF25, ATP6V1F, S100A13, C19orf48P, NGRN, CLEC11A, YIPF3, JOSD2, TMEM219, ZNF581, FARSA,
RFX1, ARMC6, ELOF1, COMMD6, PPP5C, ZNHIT1, CAVIN3, RPS13, ACD, PRMT1, MRPS12, ABHD14B, ALG3, DDAH2, HAX1, RNF181, PLOD3, SNRPD1, MPV17, BABAM1, POLR2I, TMSB4XP4, B3GAT3, MCRIP1, DDA1
